Organism: Homo sapiens
Source: Harmonizome dataset TISSUES Text-mining Tissue Protein Expression Evidence Scores
Set type: tissue
Association: protein-tissue associations from automated text-mining of biomedical literature
Measurement: association by text-mining

Genes (328):
RNASE3 ELANE FLNC CXCL8 CD4 CRP MPO DNASE1 ALB CD79A TBC1D31 SLPI IL5 SUMF2 MMP9 CFTR MMP12 EPX HSPD1 TIMP1 MUC5B RNASE2 TNF PDZD11 MS4A2
SERPINA1 ADA HTRA3 RASSF1 CTSG PRTN3 NRAS LTF TOB1 HSF4 L3MBTL1 KRAS SCGB1A1 LEFTY1 BPIFB1 CDKN2A HNRNPA2B1 LYZ HRAS TMPRSS11D ITGAM CAMP OR4F29 IL6 CD248
PDE4A TP53 CCL11 IL1B CXCR2 CXCL10 CSF2 SFTPD ICAM1 CCL18 OR10T2 IL31RA IL4 TAFA4 CD68 GSN MMP8 CPA4 TMSB15A TNFRSF1B PTBP2 S100A12 LARS1 PSORS1C1 IL10
MIR210 FLNA CPA3 SPEN EPB41L4B IL16 HBA2 ENO2 TNS4 DAPK1 OR10K2 HYAL2 FHIT MMP25 ADAM33 IL13 BPIFA1 TSLP AREG CXCR1 CCL2 PTBP1 DHPS ALPL CCR3
AGER MMP1 SCGB3A2 NCAM1 ALPG DNAH1 ALPP EGFR MBD1 IL17A TAC1 S100A8 TPSD1 CAT PITPNM1 TGFB1 PPCS EMC3 BIN3 ATP12A MAGEA1 ATP4A HMGB1 ACE FBXW2
MMP2 TSPO F2 CCL3 CFP DNMT3B AGAP3 HNRNPDL MMAA SMUG1 PRG3 CCL17 MUC1 PI3 CCL13 FTL HNRNPC TLE5 FTH1 CCL5 OR5K1 NDUFS3 PHACTR3 NR3C1 PTGDS
DAND5 A1BG GZMB S100A9 SRI PPP1R15B BBS2 PLEK2 TLR4 DNAI2 VIM PTPRN2 SOD2 TF GC MUC4 PCDH20 CLC CTSB DAZAP2 INTS11 CEACAM8 SP110 ARHGEF10 POLR3G
CD163 ANGPT2 SULF2 ART5 ADAMTS15 USP33 HDAC9 HRC REXO2 KLK11 CDIPT ST7 TBCC TLR2 KRT13 TUBB1 OR10R2 CD86 C1QB COPB1 NDUFS4 CXCL9 UBAP1 PPBP ARMC10
TIMP2 HMOX1 MAD2L2 HBE1 HLA-C BPI ITLN2 ALLC ITGAL EDN1 IL2RA MRPL49 COX5A TNFRSF4 ACOT13 RIN2 CISD1 RAD54L ADAM8 MIR145 IFNL1 NCF4 GGT1 NUBPL TCF21
CTRL MSH2 FN1 TNFRSF1A DEFB1 MMP14 TREM1 IFNA1 LTC4S PADI3 C5 MMP7 PACS2 AKR7A2 CLCA1 MAGEB2 TRIM45 F3 CTCFL PER1 KMT2A TPSAB1 CLPX CYGB LTB4R
NPSR1 GRP IL32 GSTA2 GSTA1 CCL20 DYNLRB1 FCN2 SERPINE1 B3GNT1 FKBP4 IL2 AKR1C4 ATP6AP1 ANG LEP CCDC85B C5AR1 C1QC SETD2 FBXO44 LPIN3 TRIM37 RARB MIR31
CXCL5 IFNG CD34 FOXP3 GATA5 IL1R2 IRAK3 MIR21 UVRAG NELFCD GLRX MLH1 CD1C ALYREF CCL22 MUC2 SELENOK TTC34 SCNN1B ANGPT1 FAM131C IL18 SLC11A1 FSCN1 PRRC2A
CH25H TNFRSF25 ODF2 REEP5 EPCAM STAM DERA CSN1S1 MIF FCGBP HP PGF CCL24 STAT6 PCP4 SETD1A HPR CST2 PRG2 TBP VEGFA GLB1 BBX SYP SELPLG
PSME1 MRC1 ITGA4

Set: sputum
Matter ejected from the lungs, bronchi, and trachea, through the mouth. (BRENDA Tissue and Enzyme Source Ontology, BTO_0001297)
